# gamma-tubulin complex localization

Organism: Xenopus laevis
Source: Gene Ontology annotations
Aspect: biological process
Evidence codes: IEA electronic annotation; ISS sequence or structural similarity

Any process in which a gamma-tubulin complex is transported to, or maintained in, a specific location.

Genes annotated directly (1):
- mzt1.S (mitotic spindle organizing protein 1 S homeolog): acts upstream of or within, IEA; ISS

Identifier: GO:0033566
Synonyms: establishment and maintenance of gamma-tubulin complex localization; gamma-tubulin complex localisation
Parent terms: is a protein-containing complex localization
